Disease: acute kidney tubular necrosis
Species: Xenopus tropicalis
Database: Alliance of Genome Resources disease annotations
Description: An acute kidney failure that is characterized by necrosis of epithelial tubule cells.
Identifier: DOID:12556
Synonyms: acute renal failure with lesion of tubular necrosis; acute renal failure with tubular necrosis; acute tubular necrosis; acute tubule necrosis; ATN - acute tubular necrosis; Lower Nephron Nephroses
Parent terms: is a acute kidney failure
Evidence codes: IEA electronic annotation

Associated genes (8):
- LOC100488536 (hepatitis A virus cellular receptor 1 homolog): marker via orthology, IEA based on HAVCR1 (Hsa)
- bmp7 (bone morphogenetic protein 7, gene 1): marker via orthology, IEA based on Bmp7 (Rno)
- timd4 (T cell immunoglobulin and mucin domain containing 4): marker via orthology, IEA based on HAVCR1 (Hsa)
- tek (TEK receptor tyrosine kinase): marker via orthology, IEA based on Tek (Rno)
- LOC101732468 (hepatitis A virus cellular receptor 1 homolog): marker via orthology, IEA based on HAVCR1 (Hsa)
- gsr (glutathione reductase): marker via orthology, IEA based on Gsr (Rno)
- ak4 (adenylate kinase 4): marker via orthology, IEA based on Ak4 (Rno)
- nog (noggin): marker via orthology, IEA based on Nog (Rno)
